Organism: Homo sapiens
Source: miEAA, miRPathDB GO Biological process mature

microRNAs (2):
hsa-miR-218-5p, hsa-miR-96-5p

microRNA set: negative regulation of keratinocyte proliferation
